Organism: Homo sapiens
Source: Harmonizome dataset DisGeNET Gene-Disease Associations (part 1 of 2)
Set type: disease
Association: gene-disease associations curated from genetic association studies
Measurement: genetic association by data aggregation from genome-wide association and other genetic association studies

Genes (3286):
A1CF, AAMP, ABCA1, ABCA3, ABCA4, ABCB1, ABCB9, ABCC1, ABCC10, ABCC11, ABCC2, ABCC3, ABCC4, ABCC5, ABCC8, ABCE1, ABCG1, ABCG2, ABCG4, ABL1, ACACA, ACE, ACE2, ACHE, ACKR3,
ACLY, ACOT11, ACOT8, ACSS1, ACSS2, ACTB, ACTG1, ACTN4, ACVRL1, ACY1, ADA, ADA2, ADAM10, ADAM15, ADAM17, ADAM19, ADAM22, ADAM23, ADAM28, ADAM9, ADAMTS1, ADAMTS13, ADAMTS5, ADAMTS8, ADARB1,
ADCYAP1, ADCYAP1R1, ADD1, ADD3, ADGRA2, ADGRF1, ADGRG6, ADH1A, ADH1B, ADH1C, ADH7, ADIPOQ, ADIPOR1, ADIPOR2, ADM, ADRA1A, ADRA2B, AFAP1, AFAP1L1, AGAP2, AGER, AGFG1, AGL, AGO2, AGR2,
AGT, AHR, AHSA1, AHSG, AICDA, AIM2, AIMP2, AKAP4, AKIP1, AKR1A1, AKR1B10, AKR1C1, AKR1C2, AKR1C3, AKT1, AKT1S1, AKT2, AKT3, ALB, ALCAM, ALDH1A1, ALDH1A2, ALDH1A3, ALDH1B1, ALDH3A1,
ALDH3A2, ALDH7A1, ALG1, ALG13, ALK, ALKBH3, ALKBH5, ALOX15, ALOX15B, ALOX5, ALPK1, ALPK2, AMACR, AMELX, AMFR, AMMECR1, AMPH, ANAPC10, ANGPT1, ANGPT2, ANGPTL2, ANGPTL4, ANGPTL5, ANK1, ANKRD22,
ANKRD36B, ANKRD6, ANKRD7, ANLN, ANO1, ANP32B, ANPEP, ANXA1, ANXA10, ANXA2, ANXA4, ANXA5, APAF1, APC, APC2, APEX1, API5, APIP, APLN, APOA1, APOBEC3B, APOE, APOM, APP, APPBP2,
APRT, AQP1, AQP3, AQP4, AQP5, AR, ARAF, ARAP2, AREG, ARG1, ARHGAP1, ARHGAP10, ARHGAP24, ARHGAP5, ARHGEF19, ARHGEF2, ARHGEF39, ARHGEF5, ARHGEF7, ARID2, ARIH1, ARL4C, ARMC8, ARMCX3, ARMH1,
ARNT2, ARR3, ARRB1, ARSF, ARTN, ASAP3, ASCC1, ASCL1, ASH1L, ASIP, ASNS, ASPA, ASPM, ASS1, ATF1, ATF2, ATF3, ATF4, ATF6, ATG10, ATG12, ATG16L1, ATG16L2, ATG2B, ATG3,
ATG5, ATG7, ATM, ATN1, ATOX1, ATP2C1, ATP5F1A, ATP6V1E1, ATP7A, ATP7B, ATP8A1, ATR, ATRAID, ATRNL1, ATRX, ATXN7, AURKA, AURKB, AVEN, AVP, AVPR2, AXIN1, AXL, AZI2, AZIN1,
AZIN2, B2M, B3GALNT1, B3GAT1, B3GNT3, BAAT, BABAM2, BACE1, BAD, BAG1, BAG3, BAG4, BAG6, BAGE, BAK1, BAMBI, BAP1, BARD1, BARHL2, BARX2, BATF, BATF2, BAX, BAZ1A, BBC3,
BCAR1, BCAT2, BCL10, BCL11A, BCL2, BCL2A1, BCL2L1, BCL2L11, BCL2L2, BCL3, BCL6, BCL9, BCR, BCS1L, BDNF, BECN1, BHLHE22, BHLHE40, BICD2, BID, BIN1, BIRC2, BIRC3, BIRC5, BIRC6,
BIRC7, BLACAT1, BLID, BMF, BMI1, BMP1, BMP2, BMP4, BMP6, BMP7, BMS1, BMX, BNIP3, BOK, BPI, BPIFA1, BPTF, BRAF, BRCA1, BRCA2, BRD2, BRD4, BRD7, BRF2, BRINP1,
BRK1, BRMS1, BRMS1L, BRS3, BSG, BTBD7, BTG1, BTG2, BTG3, BTK, BUB1, BZW1, C10orf90, C3, C4BPA, C4BPB, C5AR1, CA1, CA11, CA4, CA8, CA9, CABLES1, CACNA1A, CACNA1B,
CACNA2D2, CACUL1, CADM1, CALB1, CALCA, CALCR, CALM1, CALM2, CALM3, CALR, CAMK1, CAMK2D, CAMP, CAND1, CAP1, CAPN2, CAPNS1, CARD10, CARD16, CARD18, CARM1, CASP1, CASP10, CASP2, CASP3,
CASP4, CASP7, CASP8, CASP9, CASR, CASS4, CASZ1, CAT, CAV1, CAVIN1, CAVIN2, CBFA2T2, CBL, CBLB, CBLC, CBLL1, CBLL2, CBR1, CBX3, CBX4, CBX5, CBX7, CCDC106, CCDC54, CCDC6,
CCDC8, CCDC85B, CCDC88A, CCK, CCL17, CCL18, CCL19, CCL2, CCL20, CCL21, CCL22, CCL25, CCL4, CCL5, CCL7, CCL8, CCN1, CCN2, CCN4, CCN6, CCNA2, CCNB1, CCNB2, CCND1, CCND2,
CCND3, CCNE1, CCNE2, CCNH, CCNJ, CCNY, CCR1, CCR2, CCR4, CCR6, CCR7, CCR9, CCT4, CCT5, CD14, CD151, CD163, CD177, CD19, CD1D, CD200, CD24, CD27, CD274, CD276,
CD28, CD300A, CD33, CD34, CD36, CD38, CD40, CD40LG, CD44, CD47, CD55, CD59, CD63, CD68, CD69, CD70, CD74, CD80, CD82, CD83, CD86, CD9, CD93, CD99, CDA,
CDC25A, CDC25B, CDC25C, CDC42, CDC45, CDCA3, CDCA5, CDH1, CDH13, CDH2, CDH3, CDH5, CDK1, CDK14, CDK15, CDK16, CDK2, CDK4, CDK5, CDK6, CDK8, CDK9, CDKN1A, CDKN1B, CDKN1C,
CDKN2A, CDKN2B, CDKN2C, CDKN3, CDX2, CEACAM1, CEACAM3, CEACAM5, CEACAM7, CEBPA, CEBPB, CELF1, CELF2, CEMIP, CENPE, CENPU, CEP43, CEP55, CEP72, CERS6, CERT1, CETN1, CFAP97, CFH, CFHR1,
CFI, CFL1, CFLAR, CFTR, CGA, CHAF1A, CHAF1B, CHAMP1, CHCHD2, CHD1L, CHD5, CHEK1, CHEK2, CHFR, CHGA, CHI3L1, CHKA, CHKB, CHL1, CHMP2B, CHMP4C, CHODL, CHPF, CHPT1, CHRM3,
CHRNA3, CHRNA4, CHRNA5, CHRNA9, CHRNB3, CHRNB4, CHUK, CIAPIN1, CIB1, CIB2, CILK1, CIMIP1, CIP2A, CISD3, CIT, CKAP4, CKAP5, CKLF, CKS1B, CLDN1, CLDN18, CLDN2, CLDN4, CLDN5, CLDN6,
CLDN7, CLEC2D, CLEC4M, CLOCK, CLPTM1, CLPTM1L, CLSTN1, CLU, CMA1, CMKLR1, CMPK1, CMTM1, CMTM6, CMTM7, CMYA5, CNDP2, CNKSR3, CNOT3, CNPY2, CNR1, CNTN1, CNTN2, COIL, COL10A1, COL11A1,
COL11A2, COL17A1, COL18A1, COL1A1, COL1A2, COL4A3, COL7A1, COMMD3, COMMD3-BMI1, COMMD4, COMMD5, COMMD6, COMMD8, COMMD9, COMT, COPS5, CORO1C, COTL1, COX17, COX5A, COX7A1, COX8A, COXFA4L2, COXFA4L3, CP,
CPA4, CPEB1, CPEB4, CPNE1, CPNE3, CPOX, CPQ, CPS1, CPSF3, CR1, CRABP2, CRACD, CRAMP1, CREB1, CREBBP, CREBZF, CRISP2, CRISPLD2, CRK, CRKL, CRLS1, CRMP1, CRP, CRTAP, CRTC2,
CRYAB, CRYBG3, CRYZ, CSF1, CSF1R, CSF2, CSF3, CSH1, CSH2, CSK, CSNK2A2, CSNK2A3, CST1, CST6, CSTA, CSTF2, CT45A2, CT83, CTAG1A, CTAG1B, CTBP2, CTC1, CTDSPL, CTHRC1, CTLA4,
CTNNB1, CTNND1, CTNND2, CTSB, CTSD, CTSL, CTSS, CTTN, CUL3, CUL4A, CUL4B, CUL7, CUX1, CX3CL1, CX3CR1, CXADR, CXCL1, CXCL10, CXCL11, CXCL12, CXCL13, CXCL14, CXCL16, CXCL5, CXCL6,
CXCL8, CXCL9, CXCR1, CXCR2, CXCR3, CXCR4, CXCR5, CXCR6, CYB561D2, CYBB, CYGB, CYLD, CYP17A1, CYP19A1, CYP1A1, CYP1A2, CYP1B1, CYP24A1, CYP27A1, CYP27B1, CYP2A13, CYP2A6, CYP2B6, CYP2C19, CYP2C8,
CYP2C9, CYP2D6, CYP2E1, CYP2R1, CYP3A4, CYP3A5, CYP4F3, CYTIP, DAB1, DAB2, DAB2IP, DACH1, DAND5, DAP, DAPK1, DAPK3, DBN1, DCAF1, DCBLD1, DCC, DCDC2, DCK, DCLK1, DCN, DCTN4,
DCTN6, DCUN1D1, DDB1, DDB2, DDIAS, DDIT3, DDIT4, DDR1, DDR2, DDT, DDX17, DDX23, DDX3X, DDX43, DDX5, DDX51, DDX53, DDX56, DECR1, DEFB1, DEK, DENND2D, DENR, DEPDC1B, DERL1,
DES, DEUP1, DHCR24, DHDDS, DHDH, DHFR, DHX15, DHX29, DHX9, DIABLO, DICER1, DIP2A, DISC1, DISP1, DKK1, DKK3, DKK4, DLC1, DLEC1, DLG3, DLGAP2, DLGAP5, DLK1, DLL1, DLL3,
DLL4, DLX6, DMBT1, DMRT1, DMTF1, DNAH8, DNAJA3, DNAJB1, DNAJB4, DNASE2, DNER, DNM1L, DNMT1, DNMT3A, DNMT3B, DNTT, DNTTIP1, DOCK3, DOK4, DPP10, DPP4, DPP9, DPPA4, DPYD, DPYSL2,
DRAM2, DRD2, DRD4, DROSHA, DSC2, DSC3, DSG2, DSG3, DSP, DSPP, DSTN, DTD1, DTX1, DTX3, DUS2, DUSP1, DUSP2, DUSP3, DUSP4, DUSP6, DUT, DVL1, DVL3, DYNLL1, DYNLL2,
DYNLRB1, DYRK1A, DYRK1B, DYRK2, E2F1, E2F2, E2F3, E2F5, E2F6, E2F7, E2F8, EBAG9, EBI3, EBNA1BP2, ECM1, ECSCR, ECT2, EDARADD, EDIL3, EDN1, EDNRA, EDNRB, EEF1A2, EEF1E1, EEF2K,
EFEMP1, EFEMP2, EFNA1, EFNA3, EFNB3, EGF, EGFL7, EGFR, EGLN2, EGLN3, EGR1, EGR2, EGR3, EGR4, EHD1, EHMT2, EI24, EIF2AK2, EIF2AK3, EIF2S1, EIF2S2, EIF2S3, EIF3A, EIF3B, EIF3C,
EIF3D, EIF3E, EIF3H, EIF3J, EIF4A1, EIF4A2, EIF4A3, EIF4E, EIF4E2, EIF4EBP1, EIF4G1, EIF5A, EIF5A2, EIF6, ELAC2, ELANE, ELAVL1, ELAVL2, ELF3, ELK1, ELMO3, ELN, ELP1, ELP3, EMD,
EML4, EMP1, EMP3, EN2, ENO1, ENO2, ENPEP, ENTPD1, EOMES, EP300, EPAS1, EPB41L3, EPCAM, EPG5, EPHA2, EPHA7, EPHB2, EPHB3, EPHB4, EPHB6, EPHX1, EPN3, EPO, EPOR, EPS15,
EPS8, ERAP1, ERBB2, ERBB3, ERBB4, ERCC1, ERCC2, ERCC4, ERCC5, EREG, ERG, ERGIC3, ERN1, ERO1A, ERRFI1, ERVW-1, ESD, ESM1, ESPL1, ESR1, ESR2, ESRP1, ESRRA, ESRRB, ESRRG,
ESYT1, ETFA, ETS1, ETS2, ETV4, EXO1, EXTL3, EYA2, EYA4, EZH1, EZH2, EZR, F11R, F2R, F3, FAAH, FADD, FAF1, FAIM2, FAM107A, FAM13A, FANCG, FAP, FARP2, FAS,
FASLG, FASN, FASTK, FBLIM1, FBLN5, FBN2, FBP1, FBRS, FBXL19, FBXL3, FBXO17, FBXO6, FBXO7, FBXO8, FBXW11, FBXW4, FBXW5, FBXW7, FCGBP, FCGR3A, FCGR3B, FCGRT, FCHSD2, FDX1, FEN1,
FER, FEZF1, FEZF2, FGF13, FGF18, FGF2, FGF5, FGF9, FGFR1, FGFR2, FGFR3, FGFR4, FGG, FHIT, FHL1, FKBP3, FLI1, FLNA, FLOT1, FLOT2, FLT1, FLT3, FLT4, FLVCR1, FMNL1,
FN1, FNDC5, FOLH1, FOLR1, FOLR2, FOS, FOSB, FOSL1, FOSL2, FOXA1, FOXA2, FOXC1, FOXC2, FOXD1, FOXD2, FOXD3, FOXE1, FOXF2, FOXG1, FOXJ2, FOXJ3, FOXK2, FOXM1, FOXN1, FOXO1,
FOXO3, FOXO4, FOXP1, FOXP2, FOXP3, FOXP4, FOXQ1, FOXR2, FPR2, FRAT1, FRK, FRMD3, FRS2, FRS3, FRZB, FSCN1, FSD1, FSD1L, FSIP1, FSTL1, FTO, FURIN, FUS, FUT4, FUT8,
FUZ, FXR1, FZD1, FZD4, FZD5, FZD8, FZD9, G0S2, G3BP1, G6PD, GAB1, GAB2, GABPA, GADD45A, GADD45B, GADD45G, GADL1, GAGE1, GALC, GALNS, GALNT14, GAP43, GAPDH, GART, GAS6,
GAST, GATA2, GATA3, GATA4, GATA6, GCA, GCLC, GCLM, GCNT3, GCSAM, GDE1, GDF10, GDF15, GDF5, GDI2, GDNF, GEM, GEMIN2, GFAP, GFPT2, GFRA3, GHRH, GHSR, GINS1, GINS2,
GINS4, GIPR, GJA1, GJB1, GJB2, GK5, GLDC, GLI1, GLI2, GLI3, GLIPR1, GLRA1, GLS, GLUL, GMEB1, GML, GNA12, GNA15, GNAS, GOLM1, GOLPH3, GORASP1, GOT1, GPBAR1, GPC3,
GPC5, GPER1, GPKOW, GPR151, GPR35, GPR42, GPR55, GPRC5A, GPRC6A, GPT, GPX1, GPX3, GPX4, GRAP2, GRB2, GREB1, GRHL2, GRIA2, GRIA3, GRIK2, GRIN2B, GRK5, GRM1, GRN, GRP,
GRPR, GSDMD, GSK3B, GSN, GSPT1, GSR, GSTK1, GSTM1, GSTM2, GSTP1, GSTT1, GSTT2, GTF2B, GTF2H1, GULP1, GYPA, GZMA, GZMB, H2AC25, H2AX, H2AZ1, H3-4, HABP2, HAGH, HAS2,
HAS3, HAVCR1, HAVCR2, HBE1, HBEGF, HBP1, HDAC1, HDAC2, HDAC3, HDAC4, HDAC5, HDAC6, HDAC7, HDAC9, HDGF, HEATR1, HEATR6, HELLS, HEPACAM, HERC2, HERC4, HERC5, HES1, HES3, HES5,
HEY2, HEYL, HGF, HHIP, HHLA2, HIC1, HIF1A, HIF3A, HINT1, HINT2, HIP1, HIPK2, HIPK3, HIVEP1, HJURP, HK1, HK2, HLA-A, HLA-C, HLA-DMB, HLA-DOA, HLA-DRA, HLA-DRB1, HLA-G, HLTF,
HMGA1, HMGA2, HMGB1, HMGB2, HMGB3, HMGB4, HMGN5, HMMR, HMOX1, HNF1A, HNF4A, HNRNPA1, HNRNPA2B1, HNRNPAB, HNRNPC, HNRNPD, HNRNPDL, HNRNPK, HOOK1, HOPX, HORMAD1, HORMAD2, HOXA1, HOXA10, HOXA11,
HOXA13, HOXA3, HOXA4, HOXA5, HOXA9, HOXB2, HOXB5, HOXB7, HOXB9, HOXC11, HOXC6, HOXC8, HOXD10, HOXD13, HOXD8, HP, HPD, HPGD, HPGDS, HPR, HPRT1, HPS5, HPSE, HRAS, HRG,
HRH4, HS3ST2, HS3ST3B1, HSD11B2, HSD17B1, HSD17B6, HSP90AA1, HSP90AB1, HSP90B1, HSPA12B, HSPA14, HSPA1A, HSPA1B, HSPA2, HSPA4, HSPA5, HSPA9, HSPB1, HSPB2, HSPB3, HSPD1, HTATIP2, HTRA2, HTRA3, HUWE1,
HYAL1, IARS1, IARS2, ICAM1, ICOS, ID1, IDH1, IDH2, IDO1, IFI27, IFI44, IFIT2, IFITM1, IFNA1, IFNA13, IFNA17, IFNA2, IFNB1, IFNG, IFNGR1, IFNL1, IFRD1, IGF1, IGF1R, IGF2,
IGF2BP1, IGF2BP2, IGF2BP3, IGF2R, IGFBP1, IGFBP2, IGFBP3, IGFBP4, IGFBP6, IGFBP7, IKBKB, IKBKE, IL10, IL11, IL12A, IL12B, IL12RB2, IL13, IL15, IL16, IL17A, IL17B, IL17D, IL17F, IL17RA,
IL17RB, IL17RC, IL18, IL18R1, IL1A, IL1B, IL1RN, IL2, IL20, IL20RA, IL20RB, IL21, IL21R, IL22, IL23A, IL23R, IL24, IL25, IL27, IL2RA, IL31, IL33, IL37, IL38, IL4,
IL6, IL6R, IL6ST, IL7, IL7R, IL9, ILF2, ILK, ILRUN, IMP3, IMPACT, ING1, ING2, ING4, INHBA, INHBC, INO80, INO80D, INPP4A, INPP5D, INPPL1, INS-IGF2, INSL4, INSM1, INSR,
INTS6, INVS, IPO8, IQGAP1, IRAK2, IREB2, IRF1, IRF3, IRF4, IRF5, IRF7, IRF8, IRS1, IRS2, IRX5, ISG15, ISG20, ITCH, ITGA1, ITGA11, ITGA2, ITGA2B, ITGA5, ITGA7, ITGA9,
ITGAE, ITGAM, ITGAV, ITGB1, ITGB2, ITGB3, ITGB4, ITGBL1, ITIH5, ITPR3, ITPRID2, JAG1, JAK1, JAK2, JAK3, JAM2, JAM3, JMJD6, JPT2, JUN, JUNB, JUND, KARS1, KAT2A, KAT5,
KAT8, KCNA5, KCNH4, KCNH8, KCNJ3, KCNK3, KCNN4, KCNQ1, KCTD20, KDM1A, KDM2A, KDM4A, KDM4B, KDM5A, KDM5B, KDM6B, KDR, KEAP1, KHDRBS1, KHK, KHSRP, KIAA1217, KIDINS220, KIF11, KIF14,
KIF16B, KIF20A, KIF22, KIF2C, KIF3A, KIF4A, KIF5B, KIFC1, KIN, KIR2DL1, KIR2DL2, KIR2DL4, KIR2DS1, KIR3DL1, KIR3DL2, KISS1, KISS1R, KIT, KITLG, KL, KLB, KLC2, KLC3, KLF17, KLF2,
KLF4, KLF5, KLF6, KLF7, KLF8, KLF9, KLHL1, KLK10, KLK11, KLK13, KLK14, KLK5, KLK8, KLLN, KLRB1, KLRC4-KLRK1, KLRD1, KLRK1, KMT2A, KMT2B, KMT2D, KMT5A, KNG1, KPNA2, KRAS,
KRT14, KRT16, KRT17, KRT18, KRT19, KRT20, KRT5, KRT6B, KRT7, KRT8, KRT81, L1CAM, L1TD1, LAG3, LAMB3, LAMC2, LAMP1, LAMTOR1, LAMTOR5, LANCL1, LAPTM4B, LARP1, LARS1, LARS2, LASP1,
LAT, LATS1, LATS2, LCK, LDHA, LDHB, LDHC, LDOC1, LECT2, LEF1, LEMD3, LEP, LEPR, LETM1, LGALS1, LGALS3, LGALS9, LGI1, LGI3, LGR4, LGR5, LGR6, LHX2, LHX3, LHX6,
LIG1, LIG4, LILRB1, LILRB2, LIMCH1, LIMD2, LIME1, LIMK1, LIMK2, LIN28A, LIN28B, LIPC, LLGL1, LMLN, LMNB2, LMO1, LMO7, LOC102724428, LONP1, LOX, LOXL1, LOXL2, LPAR2, LPAR3, LPCAT1,
LPIN3, LPL, LRG1, LRIG1, LRIG2, LRP1, LRP12, LRP1B, LRP5, LRP6, LRPPRC, LRRC59, LSM2, LTA, LTBR, LTF, LTO1, LY6K, LYLDT1, LYN, LYPD3, LYPD5, LYPLA1, LYVE1, LZTS2,
LZTS3, MACC1, MACIR, MAD2L1, MAFK, MAGEA1, MAGEA10, MAGEA3, MAGEA4, MAGEC1, MAGEC2, MAGED1, MAGED4, MAGED4B, MAGI2, MAK16, MAOA, MAOB, MAP1LC3A, MAP1LC3B, MAP2K1, MAP2K2, MAP2K3, MAP2K4, MAP2K7

Gene set: Non-Small Cell Lung Carcinoma
A heterogeneous aggregate of at least three distinct histological types of lung cancer, including SQUAMOUS CELL CARCINOMA; ADENOCARCINOMA; and LARGE CELL CARCINOMA. They are dealt with collectively because of their shared treatment strategy. (Experimental Factor Ontology, EFO_0003060)
Link: https://www.disgenet.org/browser/0/1/0/C0007131
